Cellular responses to stress
Homo sapiens, Harmonizome dataset Reactome Pathways 2014

Link: http://www.reactome.org/PathwayBrowser/#/R-HSA-2262752
Set type: pathway

Genes (247):
ACD, AGO1, AGO3, AGO4, AKT1S1, ANAPC1, ANAPC10, ANAPC11, ANAPC2, ANAPC4, ANAPC5, ANAPC7, AQP8, ARNT, ASF1A, ATM, ATOX1, ATP7A, ATR, BMI1, CA9, CABIN1, CAMK2A, CAMK2B, CAMK2D,
CAMK2G, CAT, CBX2, CBX4, CBX6, CBX8, CCAR2, CCNA1, CCNA2, CCNE1, CCNE2, CCS, CDC16, CDC23, CDC26, CDC27, CDK2, CDK4, CDK6, CDKN1A, CDKN1B, CDKN2A, CDKN2B, CDKN2C, CDKN2D,
CEBPB, COL4A6, CREBBP, CRYBA4, CUL2, CXCL8, CYCS, DEDD2, DNAJB1, DNAJB6, E2F1, E2F2, E2F3, EED, EEF1A1, EGLN1, EGLN2, EGLN3, EHMT1, EHMT2, ELOB, ELOC, EP300, EP400, EPAS1,
EPO, ERF, ERO1A, ETS1, ETS2, EZH2, FKBP4, FOS, FZR1, GML, GPX1, GPX2, GPX3, GPX7, GPX8, GSK3B, GSR, GSTP1, H1-0, H1-1, H1-2, H1-3, H1-4, H1-5, H2AB1,
H2AC14, H2AC18, H2AC20, H2AC4, H2AC6, H2AC7, H2AX, H2AZ1, H2BC1, H2BC11, H2BC12, H2BC12L, H2BC13, H2BC14, H2BC15, H2BC17, H2BC21, H2BC26, H2BC3, H2BC4, H2BC5, H2BC9, H3-3A, H3-4, H3C1,
H3C15, H4C1, HDAC6, HIF1A, HIF1AN, HIF3A, HIRA, HMGA1, HMGA2, HSBP1, HSF1, HSP90AA1, HSP90AB1, HSPA1A, HSPA1B, HSPA1L, HSPA2, HSPA6, HSPA8, HSPH1, ID1, IFNB1, IGFBP7, IL1A, IL6,
JUN, KDM6B, LMNB1, MAP2K3, MAP2K4, MAP2K6, MAP2K7, MAP3K5, MAP4K4, MAPK1, MAPK10, MAPK11, MAPK14, MAPK3, MAPK7, MAPK8, MAPK9, MAPKAPK2, MAPKAPK3, MAPKAPK5, MDM2, MINK1, MIR24-1, MIR24-2, MLST8,
MOV10, MRE11, MRPL18, MTOR, NBN, NFKB1, P4HB, PHC1, PHC2, PHC3, POT1, PRDX1, PRDX2, PRDX3, PRDX5, PRDX6, PTGES3, RAD50, RB1, RBBP4, RBBP7, RBX1, RELA, RING1, RLN1,
RNF2, RPA1, RPA2, RPA3, RPS19BP1, RPS27A, RPS6KA1, RPS6KA2, RPS6KA3, RPTOR, SCMH1, SERPINH1, SIRT1, SOD1, SOD2, SOD3, SP1, STAT3, SUZ12, TERF1, TERF2, TERF2IP, TFDP1, TINF2, TNFRSF21,
TNIK, TNRC6A, TNRC6B, TNRC6C, TP53, TXN, TXN2, TXNRD1, TXNRD2, UBA52, UBB, UBC, UBE2C, UBE2D1, UBE2D2, UBE2D3, UBE2E1, UBN1, VCP, VEGFA, VHL, YWHAE
